PPIA
Homo sapiens, miEAA, NPInter precursor

microRNAs (5):
- hsa-mir-26a-1
- hsa-mir-30c-1
- hsa-mir-320a
- hsa-mir-99a
- hsa-mir-99b
